# hereditary spastic paraplegia 9A

Organism: Homo sapiens
Source: Rat Genome Database disease ontology annotations
Evidence codes: EXP inferred from experiment; IAGP association of genotype and phenotype

A hereditary spastic paraplegia that has material basis in autosomal dominant heterozygous mutation in the ALDH18A1 gene on chromosome 10q24.

Genes annotated directly (1):
- ALDH18A1 (aldehyde dehydrogenase 18 family member A1): EXP from CTD; IAGP from ClinVar; IAGP from OMIM; 9 more

Identifier: DOID:0110824
Synonyms: AD-SPG9A; autosomal dominant complex spastic paraplegia type 9A; autosomal dominant spastic paraparesis; autosomal dominant spastic paraplegia 9A; bilateral cataracts, gastroesophageal reflux, and spastic paraparesis with amyotrophy; cataracts, motor neuronopathy, short stature and skeletal abnormalities
Parent terms: is a autosomal dominant disease; is a hereditary spastic paraplegia; is a cataract; is a Growth Disorders
